complement receptor activity
Homo sapiens, Gene Ontology annotations

Combining with any component or product of the complement cascade and transmitting the signal from one side of the membrane to the other to initiate a change in cell activity.

Identifier: GO:0004875
Parent terms: is a transmembrane signaling receptor activity; is a immune receptor activity
Child terms with annotated genes: complement component C4b receptor activity (1); complement component C3a receptor activity (1); complement component C3b receptor activity (1); complement component C5a receptor activity (3)
Aspect: molecular function
Evidence codes: IBA biological aspect of ancestor; IEA electronic annotation; NAS non-traceable author statement; TAS traceable author statement

Genes annotated directly (1):
- CR2 (complement C3d receptor 2): enables, TAS PMID:2563370; NAS PMID:2827171; IEA

Genes annotated directly: enables, IBA (7):
- GPR33 (G protein-coupled receptor 33)
- FPR3 (formyl peptide receptor 3)
- CMKLR1 (chemerin chemokine-like receptor 1)
- FPR2 (formyl peptide receptor 2)
- GPR32P1 (GPR32 pseudogene 1)
- FPR1 (formyl peptide receptor 1)
- GPR32 (G protein-coupled receptor 32)

Genes annotated directly: enables, IEA (4):
- C3AR1 (complement C3a receptor 1)
- C5AR1 (complement C5a receptor 1)
- C5AR2 (complement C5a receptor 2)
- CR1 (complement C3b/C4b receptor 1 (Knops blood group))
